Compounds and their targets, Probes & Drugs
Organism: Homo sapiens
Each line gives the genes, then the name.

PDGFRA (biochemical pActivity 7.22); PDGFRB (biochemical pActivity 7.22) -> PD183147
PDGFRA (biochemical pActivity 7.3); PDGFRB (biochemical pActivity 7.3) -> PD182792
PDGFRA (biochemical pActivity 7.4); PDGFRB (biochemical pActivity 7.4) -> PD181353
PDGFRA (biochemical pActivity 7.52); PDGFRB (biochemical pActivity 7.52) -> PD181815
PDGFRA (biochemical pActivity 7.52); PDGFRB (biochemical pActivity 7.52) -> PD182411
PDGFRA (biochemical pActivity 7.52); PDGFRB (biochemical pActivity 7.52) -> PD182456
PDGFRA (biochemical pActivity 7.6); PDGFRB (biochemical pActivity 7.6) -> PD180874
PDGFRA (biochemical pActivity 7.6); PDGFRB (biochemical pActivity 7.6) -> PD183115
PDGFRA (biochemical pActivity 7.7); PDGFRB (biochemical pActivity 7.7) -> PD182575
PDGFRA (biochemical pActivity 7.82); PDGFRB (biochemical pActivity 7.82) -> ICX5609077
PDGFRA (biochemical pActivity 7.97); FECH (biochemical pActivity 5.68) -> c-Met inhibitor, Merck
PDGFRA (biochemical pActivity 8.3); PDGFRB (biochemical pActivity 8.3) -> PD182458
PDGFRA (biochemical pActivity 8.3); PDGFRB (biochemical pActivity 8.3) -> PD182788
PDGFRA (biochemical pActivity 9.72); PDGFRB (cellular pActivity 8.77) -> PD128497
PDGFRA (cellular pActivity 5.0); PDGFRB (cellular pActivity 5.0) -> PD243120
PDGFRA (inhibitor) -> AMCASERTIB
PDGFRA (inhibitor; biochemical pActivity 8.0); KIT (inhibitor; biochemical pActivity 6.6); PDGFRB (inhibitor; biochemical pActivity 9.0; cellular pActivity 9.0) -> CP-673451
PDGFRA (inhibitor; biochemical pActivity 8.35); KIT (inhibitor; biochemical pActivity 8.35) -> Elenestinib
PDGFRB (biochemical pActivity 4.42); FGFR1 (biochemical pActivity 7.38) -> PD085217
PDGFRB (biochemical pActivity 4.55; cellular pActivity 4.55) -> PD243178
PDGFRB (biochemical pActivity 4.62; cellular pActivity 4.62) -> PD216860
PDGFRB (biochemical pActivity 4.72); EGFR (biochemical pActivity 5.97) -> ICX5608964
PDGFRB (biochemical pActivity 4.89; cellular pActivity 4.89); SFN (stabiliser; covalent) -> PD193543
PDGFRB (biochemical pActivity 4.8; cellular pActivity 4.8) -> PD218426
PDGFRB (biochemical pActivity 4.97); FLT3 (biochemical pActivity 7.3); KIT (biochemical pActivity 4.98) -> PD082049
PDGFRB (biochemical pActivity 5.01); FLT3 (cellular pActivity 5.75) -> PD184166
PDGFRB (biochemical pActivity 5.0; cellular pActivity 5.0); FGFR1 (cellular pActivity 4.31) -> PD218549
PDGFRB (biochemical pActivity 5.25; cellular pActivity 5.25); PDGFRA (biochemical pActivity 5.7) -> PD182065
PDGFRB (biochemical pActivity 5.57; cellular pActivity 5.57); FGFR1 (cellular pActivity 4.44) -> PD218443
PDGFRB (biochemical pActivity 5.74; cellular pActivity 5.75); FGFR1 (cellular pActivity 5.24) -> PD218277
PDGFRB (biochemical pActivity 5.92); FLT3 (cellular pActivity 5.46) -> Bis-benzofuran-2-yl-keton
PDGFRB (biochemical pActivity 5.92); FLT3 (cellular pActivity 6.22) -> Bis(5-aminobenzo[b]furan-2-yl)methanone
PDGFRB (biochemical pActivity 5.96); PDGFRA (inhibitor; biochemical pActivity 5.96) -> D-65476
PDGFRB (biochemical pActivity 5.97); FLT3 (cellular pActivity 6.4) -> PD178130
PDGFRB (biochemical pActivity 6.0) -> PD184164
PDGFRB (biochemical pActivity 6.11); KDR (biochemical pActivity 6.03); FGFR1 (biochemical pActivity 6.4; cellular pActivity 5.51) -> PD040648
PDGFRB (biochemical pActivity 6.16); FLT3 (cellular pActivity 5.77) -> PD184161
PDGFRB (biochemical pActivity 6.22); FLT3 (cellular pActivity 5.44) -> PD184163
PDGFRB (biochemical pActivity 6.37; cellular pActivity 6.37); PDGFRA (biochemical pActivity 5.72); FGFR1 (biochemical pActivity 4.66; cellular pActivity 4.66) -> PD182621
PDGFRB (biochemical pActivity 6.5) -> PD177927
